# G1 to G0 transition

Organism: Canis lupus familiaris
Source: Gene Ontology annotations
Aspect: biological process
Evidence codes: IBA biological aspect of ancestor; IEA electronic annotation

A cell cycle arrest process that results in arrest during G1 phase, whereupon the cell enters a specialized resting state known as G0 or quiescence.

Genes annotated directly (2):
- ECRG4 (ECRG4 augurin precursor): involved in, IBA; IEA
- CYP27B1 (cytochrome P450 family 27 subfamily B member 1): involved in, IEA

Further genes annotated to more specific terms (1):
- ZNF503 (zinc finger protein 503)

Identifier: GO:0070314
Synonyms: establishment of cell quiescence; G1/G0 transition
Parent terms: is a cell cycle process
Child terms with annotated genes: G1 to G0 transition involved in cell differentiation (1)
